Organism: Macaca mulatta
Source: Gene Ontology annotations
Aspect: biological process
Evidence codes: IBA biological aspect of ancestor; IEA electronic annotation

Genes annotated directly: involved in, IEA (15):
- SST (somatostatin)
- GRID1 (glutamate ionotropic receptor delta type subunit 1)
- SNX6 (sorting nexin 6)
- CTNND1 (catenin delta 1)
- GRID2 (glutamate ionotropic receptor delta type subunit 2)
- ALS2 (alsin Rho guanine nucleotide exchange factor ALS2)
- CACNG2 (calcium voltage-gated channel auxiliary subunit gamma 2)
- SNX27 (sorting nexin 27)
- TFRC (transferrin receptor)
- SLC9A6 (solute carrier family 9 member A6)
- ATG5 (autophagy related 5)
- GRID2IP (Grid2 interacting protein)
- CPT1C (carnitine palmitoyltransferase 1C)
- EPS8 (EGFR pathway substrate 8, signaling adaptor)
- RAP2A (RAP2A, member of RAS oncogene family)

Genes annotated directly: involved in, IBA (9):
C6H5orf47 CALY DLG1 DLG2 DLG3 DLG4 FRRS1L INPP4A NSG1

Further genes annotated to more specific terms (31):
A0A1D5QGH4, AP2B1, AP2M1, AP3M1, C1QL2, C1QL3, CACNG3, CACNG4, CACNG5, CACNG7, CACNG8, CNIH3, ERBB2, ERBB4, EXOC4, GRIP1, GRIP2, LGI1, LHFPL4, LRRC7, MYO6, NETO1, NETO2, RAB11A, RAB27A,
RAB8A, RAPSN, SACM1L, SHISA6, SNAP47, STX3

GO term: regulation of postsynaptic membrane neurotransmitter receptor levels
Any process that regulates the the local concentration of neurotransmitter receptor at the postsynaptic membrane.
Identifier: GO:0099072
Parent terms: is a regulation of biological quality
Child terms with annotated genes: postsynaptic neurotransmitter receptor internalization (5); exocytic insertion of neurotransmitter receptor to postsynaptic membrane (4); neurotransmitter receptor transport to postsynaptic membrane (12); postsynaptic neurotransmitter receptor diffusion trapping (7); neurotransmitter receptor localization to postsynaptic specialization membrane (16)
